Organism: Rattus norvegicus
Source: miEAA, miRBase Seed family mature

microRNAs (1):
- rno-miR-490-5p

microRNA set: CAUGGAU
